# prolactinoma

Organism: Homo sapiens
Source: DISEASES (Jensen lab), knowledge channel; confidence from 1 to 5

A pituitary adenoma which secretes PROLACTIN, leading to HYPERPROLACTINEMIA. Clinical manifestations include AMENORRHEA; GALACTORRHEA; IMPOTENCE; HEADACHE; visual disturbances; and CEREBROSPINAL FLUID RHINORRHEA.

Genes annotated directly (1):
- PRL (prolactin): confidence 4, AmyCo

Identifier: DOID:5394
Synonyms: lactotroph adenoma; lactotroph adenomas; Macroprolactinoma; macroprolactinomas; Microprolactinoma; microprolactinomas
Parent terms: is a functioning pituitary adenoma
